Disease: familial atrial fibrillation
Species: Saccharomyces cerevisiae S288C
Database: Alliance of Genome Resources disease annotations
Description: An atrial fibrillation that has material basis in autosomal dominant inheritance of the familial atrial fibrillation (ATFB) genes.
Identifier: DOID:0050650
Synonyms: ATFB; familial atrial fibrillations
Parent terms: is a atrial fibrillation
Evidence codes: IEA electronic annotation

Associated genes (8):
- YBT1 (bile acid-transporting ATPase YBT1): implicated via orthology, IEA based on ABCC9 (Hsa)
- GAT1 (Gat1p): implicated via orthology, IEA based on GATA5 (Hsa)
- GZF3 (Gzf3p): implicated via orthology, IEA based on GATA5 (Hsa)
- VMR1 (putative ATP-binding cassette multidrug transporter VMR1): implicated via orthology, IEA based on ABCC9 (Hsa)
- NUP157 (Nup157p): implicated via orthology, IEA based on NUP155 (Hsa)
- NUP170 (Nup170p): implicated via orthology, IEA based on NUP155 (Hsa)
- CCH1 (calcium channel protein CCH1): implicated via orthology, IEA based on SCN5A (Hsa)
- MLC1 (Mlc1p): implicated via orthology, IEA based on MYL4 (Hsa)
